venous endothelium, large intestine
Homo sapiens, Human Reference Atlas ASCT+B tables

Located in: vessel
Organ: large intestine

Gene markers (3):
CD34 CD36 PECAM1

Protein markers (3):
PECAM1, CD36, CD34
